stress-activated MAPK cascade
Candida albicans SC5314, Gene Ontology annotations

A MAPK cascade that starts with the activation of a stress-activated MAP kinase cascade.

Identifier: GO:0051403
Synonyms: stress-activated MAPK signaling pathway; stress-activated MAPK signalling pathway; stress-activated MAPKKK cascade; stress-activated MAPKKK signaling pathway; stress-activated MAPKKK signalling pathway
Parent terms: is a MAPK cascade; is a stress-activated protein kinase signaling cascade
Child terms with annotated genes: cell integrity MAPK cascade (1)
Aspect: biological process
Evidence codes: IBA biological aspect of ancestor; IDA direct assay; IEA electronic annotation; IGI genetic interaction; IMP mutant phenotype

Genes annotated directly (3):
- SSK2 (mitogen-activated protein kinase kinase kinase): acts upstream of or within, IEA
- SKO1 (Sko1p): acts upstream of or within, IGI with CGD:CAL0002931 PMID:18434592; IMP PMID:18434592
- HOG1 (mitogen-activated protein kinase): acts upstream of or within, IDA PMID:15229284; IMP PMID:15229284; IMP PMID:17804815 | involved in, IBA

Further genes annotated to more specific terms (1):
MKK2
